Relations of Homo sapiens NEK8 in MSigDB transcription factor motif sets, through Pathway Commons

NEK8 has its expression controlled by AHR; FOXA1; JUN; NRF1; SP1; TFCP2.